Freckles in sun-exposed areas
Homo sapiens, Human Phenotype Ontology gene annotations

Identifier: HP:0007603
Parent terms: is a Hyperpigmentation in sun-exposed areas

Genes with this phenotype in their diseases (4):
- POLH (DNA polymerase eta): xeroderma pigmentosum variant type (OMIM:278750, 10/10); Xeroderma pigmentosum variant (ORPHA:90342, very frequent)
- MC1R (melanocortin 1 receptor): oculocutaneous albinism type 2 (OMIM:203200)
- HPS1 (HPS1 biogenesis of lysosomal organelles complex 3 subunit 1): Hermansky-Pudlak syndrome 1 (OMIM:203300)
- OCA2 (OCA2 melanosomal transmembrane protein): oculocutaneous albinism type 2 (OMIM:203200)
